retinal vasculopathy with cerebral leukoencephalopathy and systemic manifestations
Homo sapiens, GenCC gene-disease validity submissions

Identifier: MONDO:0008641

Genes (1):
- TREX1 (three prime repair exonuclease 1): strong (autosomal dominant, Ambry Genetics); strong (autosomal dominant, Labcorp Genetics (formerly Invitae)) PMID:17660820 PMID:21131853; supportive (autosomal dominant, Orphanet) PMID:17660820 PMID:18583934; strong (autosomal dominant, PanelApp Australia) PMID:21937424; 1 more
